Set: Primary somatosensory area, unassigned, layer 5
Species: Mus musculus (genes given as human orthologs)
Database: Harmonizome dataset Allen Brain Atlas Adult Mouse Brain Tissue Gene Expression Profiles
Set type: tissue
Association: gene-tissue associations by differential expression of gene across tissues
Measurement: gene expression by in situ hybridization

High expression (508):
MAST3, ATP1A1, KLK5, PCNX2, ATP2B2, LY6E, LRRC72, AP4S1, SUSD3, TNFRSF11A, DTWD1, BRSK2, FBXO48, TTC7A, OR56A3, GBP5, VPS8, OR10P1, EFNA1, ATRIP, FGFR1OP2, FAM110D, UTP25, SCN1B, INTS7,
DCBLD2, DPPA5, SDK1, FAT3, ABCD2, ZFAND4, EMC4, BOLA1, TMEM14A, DPY19L1, ZNF226, BORCS6, TERB1, LASP1, VMP1, NRN1, PIP4K2A, KCNH7, ZMAT5, KLHL20, DUSP3, MLLT3, GASK1B, UBE2E1, XTBD1,
BRIP1, DRP2, IPO7, KLK9, TMEM42, TSEN34, PPFIA3, NNMT, UGT2B7, UNC50, LOC100129924, SORT1, KATNAL1, CHRND, ESPNL, RAB1A, CCR9, RUFY4, ADAD1, G2E3, EFHD2, PPME1, LTB, COMMD4, ISG20L2,
JDP2, ZDHHC2, MYO18A, PSMC3, ZBTB45, LPCAT4, LIN7B, MAN1C1, PAK5, GKN1, CDK6, LRRC57, YPEL3, PEX2, FYRD1, POP5, NCF4, BLNK, CKB, LRP11, FBXL18, GPR158, KCNH5, CASZ1, MROH9,
QTMAN, SELENOK, AFAP1L1, DPP8, ATOH8, ATG4C, PABPN1L, IRGQ, EPOP, ZNF317, SPMAP2, OPCML, LAMB3, MEX3A, SLC30A4, GPATCH1, DHRS3, CDK8, SLC44A3, PDE8B, CEP20, KLHDC1, ARL8B, HAO2, PIP5K1C,
NETO2, PCDHGB6, FBXO27, PCSK9, ZNF382, PGBD1, STUB1, TVP23B, CBX6, MFSD11, INSM2, ACTR1B, CZIB, DPY30, CELA2A, BLOC1S1, ST14, BCAS2, SIAE, RTN4, TAS2R41, ACO1, ZRANB3, CIT, DHX16,
TSPAN5, FAM3C, HERPUD1, C2orf69, RFTN2, TRMT61A, MMADHC, SPPL2C, BMP1, TM9SF3, MYO9B, DGKE, TMEM215, IL1RAPL2, TTC8, HCFC2, CCDC9, RIMS1, KLF14, CIMAP1A, LMTK2, TYROBP, TIMM13, MERTK, NAPA,
RTN1, PUDP, HPGDS, OVOS2P, EXT2, LRRC56, NANOS2, SORCS1, PIP4K2C, ADRA1D, IL18, HOXD12, PTN, ATF7, CHMP7, NQO1, GNL1, GABRA1, C11orf87, MAPK10, TAF2, WDR12, PCDHB4, CACNB3, DNASE2B,
FUT1, SNF8, ZNF428, SNAP25, POLR2K, SIDT1, HAAO, MBD1, KRT1, TXNDC2, PRSS36, JMJD4, WSB2, MYRIP, CIBAR1, DEF6, UNC13A, ARC, SLC4A11, SOX30, PLXND1, HECW2, KCNMB3, AMDHD1, CCNG2,
TRAK2, FBXO34, STAP1, CDC26, RHOBTB2, CLSPN, COL19A1, FCER2, ADCY2, MRAS, LMBRD2, CXXC5, CTNNA2, RTF2, CFAP91, PRKAG1, LAMP5, IL17RA, ZDHHC8, SLC39A8, IRF5, BRINP1, HR, ARFGAP3, AGGF1,
MEDAG, ABCB6, KRT77, HES1, SOAT2, BUD13, METTL3, KCNT2, KDM7A, GAL3ST4, UBE2G1, MAT2B, SCUBE1, USP44, ADAMTS9, QTGAL, KIAA1549L, TBC1D20, TAAR6, AGK, MRPL40, LACTB, SERPINB7, CCL4, MRPL36,
ZMYND10, LRRC41, GSC2, PCLO, FADD, CIRBP, KRT34, NDFIP2, CCNG1, PAK1, DDX54, CCNT1, NET1, NCF2, INIP, IFRD1, MOCS3, SPATS2L, EPB42, WASF2, SORL1, ZNF846, KLF10, RLN3, NCBP2,
FMR1, PROKR1, GAS2L3, RIMBP2, EID2, LKAAEAR1, RPAP3, B3GNT3, GGT6, OTUD6A, TLCD3A, DNAJC14, POF1B, SPIB, FNTB, TNFSF15, TTLL11, PRRG3, PGK2, PCDHA5, PREX1, TIMM17B, EXTL1, CYRIB, TTC23,
GIPC1, PRADC1, MBNL2, PPP1R37, PDSS2, AOPEP, RAB7A, SLC7A13, RETREG2, MBNL3, STARD3, METTL13, FARP1, MICAL1, HTRA3, SNX12, ITPA, DKC1, CCAR2, CDH12, MTPN, PPP3CA, THNSL2, BHLHE40, C9orf40,
ADD2, HEATR3, PRR14, ADAP1, SGTB, RNF214, LY6D, ANXA7, CATSPERZ, PDZRN3, KCNK2, NXPE4, FLRT1, TRIM27, GJB4, HES5, LPIN3, FBXO43, WNT9A, MELK, APBA3, SYTL2, SPIRE1, PPP2CB, NTM,
ARL6IP5, LARS1, FANCG, SLC30A3, CCL21, UTS2R, RAB6A, TMEM255B, GCA, ALAS2, PRKCB, EFNB1, SRR, PGAP3, ARHGEF25, TECPR2, NYAP2, PPM1L, LGI1, ADAM33, FAAH, HDDC3, ACVR1C, ACTN4, KCNB1,
RBBP4, WHR1, RORB, STRBP, NOL4, ATP6V1G2, ARIH2, LMBRD1, SLC35D4, CLEC4G, SMTNL1, HOXA3, ACAD10, TNFAIP6, HOXB2, CLDN14, HARBI1, FMO5, MACROD2, SLC15A1, ZNF507, TNNT3, SMAP1, OXSM, CNOT7,
NPAT, UCHL5, SATB2, PEX16, PSMD8, PDCD10, VSTM2B, ZMAT2, OSTN, SRPK2, FAT1, LDLRAD4, CDH10, CSTA, EPOR, SSU72, EGLN1, MRPL48, TMEM151A, ADAMTS8, ARL15, LINGO1, NRN1L, SELENOW, PIR,
DAB2, SNAP23, MYOF, CFAP74, KIF21B, SLC39A10, ST6GALNAC6, FBH1, CLEC4F, NALCN, GOLGA2, PPID, SLITRK5, CUX2, NOTCH1, ARHGAP32, CTPS2, MPIG6B, ITGB3, LOC102723545, MARCHF6, TPPP, ING2, ACKR2, LIMCH1,
ANKLE2, CHMP1A, FBRSL1, WASHC5, HOXB3, GLYCTK, GRPR, RAB12, ZBTB22, ZC3H6, TMEM95, MRPS17, WWC2, CEP55, MRPL38, HKDC1, HNRNPUL2, SLITRK1, FAM171A2, UXS1, PPP1R35, DOCK3, STARD8, PRELID2, DUSP29,
KCNS2, DGKZ, POU5F1, POLR2G, TMEM88, CACNG3, DPP3, SNX18

Low expression (633):
CLRN3, ACTN2, FREY1, CYP2E1, CHRM5, LCMT2, UFSP1, FAM76B, AHCYL2, HOXB13, OR1M1, GPX7, SYTL3, HORMAD1, OR6S1, IRF7, DCP1B, NODAL, SLC25A41, HLA-DQA1, CLDN12, MBOAT1, ZNF559-ZNF177, FHL1, N4BP2,
TEX11, SCARA5, IL17RB, CALHM4, VWCE, OR1J1, C5AR2, SNTB1, RAB39A, ANO6, EXOSC1, JARID2, CDH3, FAM162B, IL27RA, NR4A2, HDC, ATP11A, NDRG2, CLHC1, BAIAP3, NFIL3, LCN9, DSCC1, SMOC1,
ITGA3, PI4K2B, DNAJC5G, DECR1, METTL21A, FAM89B, EXOC6, TAS2R16, OR52J3, TNIP3, CLEC14A, SERPING1, TMEM184B, BTG1, MAPK3, AAR2, SPARC, NOTCH3, KIAA0040, AQP4, SLC1A7, NXNL2, SHISAL1, GABARAP, GNGT1,
JUNB, CD74, PALB2, MFSD6L, CR2, MOGAT2, CHPT1, CD247, GLUL, ADCYAP1R1, ZIC5, SLC25A32, CHD7, ARRDC1, S100A16, AK8, BCS1L, NT5E, GNAT1, IQCF1, PPP2R2B, ZBTB41, PPP4C, CIDEA, JUN,
AMIGO2, TMUB1, TBX22, PELO, DOCK5, FGFR1, SLC5A2, VAT1L, SUV39H2, MAPKAP1, GIN1, HIGD1A, CRYGS, GRK2, CYB561D2, C1QL2, BCAN, TPPP3, EOMES, ERICH1, TFPI, TMEM253, STYXL1, ANKRD10, C1orf52,
PRSS58, ADHFE1, DCN, CRLF2, TMEM176A, PADI2, PABPC4, ERVFRD-1, FBXL4, DAAM2, ZAN, RNF152, TULP4, NNAT, ATP5PF, C2, SPACA1, ADCY4, LGALS3BP, ELMO1, ELOF1, KCNH2, RNASET2, RANBP6, CREB3L2,
APOC4, FZD8, DSCAM, GSTP1, BSG, CCDC47, C19orf38, MSX1, ZNG1A, SLC51A, WDR31, NHSL1, RASA1, ITIH3, FABP12, GPC4, WSCD1, DPYSL3, CBX5, CREB3L1, LHFPL3, ATP23, MSS51, IL22RA1, METTL26,
UBE3A, CMTM8, SRPRB, CLN6, FLNA, USP9X, PRKAG3, RNASE4, KCND3, CD81, NCOA4, REC8, FRRS1, SLC5A3, NFE2L3, HAND1, MAP7D3, DOCK6, MLC1, DOCK11, CTRC, ODF2L, VPS50, ANXA2, CCDC106,
TMPRSS12, ID3, FCHSD2, GPT2, PCYT2, EBF3, PDLIM2, GJA1, C1orf50, CD248, MOSPD1, LRIG1, GLTP, GZMK, CYSRT1, HOPX, SGMS1, AXL, APOOL, PHGDH, QKI, DLK1, PRKN, PAIP2, TRIM24,
MAP3K4, SLC7A5, ARL10, CRTC3, ARL9, HPCAL1, P2RY10, ENOX2, HGH1, DKK4, PLD1, EMP3, OSR2, PIK3R3, OR2T6, PCDHB1, SEBOX, TMBIM1, SLC4A9, VRK2, MGMT, PRDX1, TMX1, SACK1E, LRRC3C,
RBM6, PIGT, SLC35B2, MKI67, AXIN1, PDE9A, NUP37, SLC45A2, FCGR2A, RPL3L, SERPINF1, ZSWIM2, MYL9, LATS1, FSTL1, COL9A1, RPS11, ZC3H12C, GADD45G, PAK2, ATP1A2, C2orf42, WSB1, IKZF1, TRIP4,
POLR2M, TJP3, CCL22, PLEKHA1, PCBP3, TMEM14C, SFT2D2, KCNJ16, PLPP5, CCDC34, ID1, TRIM55, NDC1, CLDN10, APPL2, SLAIN2, EPHX3, ACTR5, ITGB5, CTLA4, CA13, STX18, WNT6, MOB3B, MFSD2A,
TSHB, SLC26A5, IRGM, SNX4, RPAP2, HOOK3, C4orf51, MMP15, KCNK13, UMOD, FCRL1, CHORDC1, RPS15A, CD93, VIM, ODAD1, ECH1, MTM1, RGS16, GRB10, RIMKLB, DIS3, UFC1, ARHGAP6, CES5A,
AGXT2, SH3BGRL2, FBXO5, TKTL1, PDGFRL, SSBP1, NAB2, LCP2, AVPR2, GRAMD1A, MAGT1, TEX35, COLEC11, PRSS42P, GPRC5B, UCK1, GRK1, SLC35A3, ECE2, SLC23A3, GFRA1, AIDA, CUL4B, CLMN, STX16,
NHERF2, SLC18A1, ABHD4, DNAJC19, HTR2C, OR4K5, PDE6A, PLXDC2, GUCY2F, BLCAP, KCNN3, NEK5, GDPD2, SERPINB1, KRT13, KCNH8, CACNB2, C1QB, AGTRAP, ARHGAP36, CD200R1, CD99L2, LDLR, MYCBPAP, DTX1,
PRR18, ENDOD1, IFT172, TUBB3, VPREB3, SLC25A12, KMT2A, GFAP, ZCCHC12, GABRP, ZNF503, GPATCH11, ALDH9A1, RGS3, G3BP1, UBALD1, DPPA4, CACNG5, ASB6, CLDN4, CD44, LILRB4, TMEM252, CAPN9, KYAT1,
MGME1, ALDH1A1, ZBTB20, DPYSL5, ARMH3, PLA2G7, ADCY7, NAA30, OPTN, EZH1, IGDCC4, CBLIF, DGAT1, GALNT17, TSC22D1, CAMK2D, AFP, SOX10, MYLK, SEMA6D, SURF4, NRSN2, KCNQ4, TPRA1, C16orf54,
C19orf47, SLC25A3, MIMS1, PROP1, SAMHD1, FPGS, GJA5, FBLIM1, PHF2, TANC1, CACUL1, PHLDB1, PLEKHB2, YTHDF2, PLXNB2, NUDT7, MROH7, CCDC180, GET1, LOX, PHLDA1, SMAD6, PPIE, RPUSD4, PLA2G2D,
TMEM204, TGFB2, CD69, WDR6, CDC73, PCOLCE2, CYP1B1, PHLDB2, DNAH8, SAMD14, TAPBP, GEMIN4, IZUMO1R, SLC2A5, A2M, TXNIP, YWHAQ, ZNF778, TBKBP1, NOP9, RALGPS2, SFRP2, MYL12B, EMC9, SOD3,
SEMA4G, UQCRC1, PARP10, HADH, BET1, CIB1, SEZ6L2, NFE2L2, MGP, NDNF, SERPINH1, COL6A2, SELENOP, USP18, MZT2A, PAPPA, KCTD4, PLD2, AWAT1, HNRNPD, SCARB1, JUP, HNRNPC, ZNF263, NECAB2,
ITSN1, PACS2, UNG, TAS2R60, PMP22, TRIM56, NEDD9, UBE2J1, SMTN, PELI2, NMU, APP, COX16, MAGED2, WDR55, AAMP, SOX13, RIPOR3, STARD13, TMEM106C, HEATR6, AMTN, FAM221B, DIP2A, SEC61G,
SRGAP1, DNAJC18, CD63, CASP2, SMPD2, RPS24, SLCO3A1, PTGDS, MRPL20, CENPF, B3GNT5, INSL5, LRRC52, HMGA1, NDRG1, UAP1L1, CLCN7, NPHP3, UMPS, RPS16, IGFBP3, SOS2, ZMIZ1, HEPACAM2, SLC26A11,
MASP2, ALDH1L1, DONSON, SLC22A13, EXOC3L2, CDH2, TP53I13, FBXO36, MAP3K20, NDST4, TENT4B, SPMAP2L, C5orf46, RBM4, SLC25A17, GSX2, WDR35, MUM1, TPCN2, ZDHHC19, SCG2, GPR37L1, TCF7L2, TEX36, NTS,
PDK4, MSMO1, ADAMTS16, NR3C2, SHD, PNOC, NDN, PNKP, BEX3, LOC101928991, ARMH1, POLK, ISYNA1, FAM181B, CCDC171, JAM2, ANXA1, ATP6V1C1, TBC1D25, SPINT2, SLC34A1, RHOF, CTSV, ABAT, RAB3IL1,
TMPRSS6, CABP4, COQ7, RNF13, ADCY5, LRP1B, ITGA2, TLR7, TMEM163, SNX20, TSPAN8, FADS1, ACADL, MNS1, IL4I1, PRMT2, MFNG, MAB21L2, INTS4, ALDOC, SLC6A11, ATF3, DTD1, SRPRA, DNER,
NATD1, GPR22, POMC, SLC25A30, RCN2, POFUT2, AKNA, NOS2
